Organism: Escherichia coli K-12 MG1655
Source: iModulonDB, dataset modulome
Method: independent component analysis of an RNA expression compendium
Expression variance explained: 0.27%

Member genes:
- araD (b0061): L-ribulose-5-phosphate 4-epimerase AraD [Carbohydrate transport and metabolism]
- araA (b0062): L-arabinose isomerase [Carbohydrate transport and metabolism]
- araB (b0063): ribulokinase [Nucleotide transport and metabolism]
- lacZ (b0344): beta-galactosidase [Carbohydrate transport and metabolism]
- mhpC (b0349): 2-hydroxy-6-ketonona-2,4-dienedioate hydrolase [Function unknown]
- mhpD (b0350): 2-hydroxypentadienoate hydratase [Secondary metabolites biosynthesis, transport, and catabolism]
- mhpF (b0351): acetaldehyde dehydrogenase (acylating) [Secondary metabolites biosynthesis, transport, and catabolism]
- mhpE (b0352): 4-hydroxy-2-oxovalerate aldolase [Amino acid transport and metabolism]
- mhpT (b0353): 3-hydroxyphenylpropionate/3-hydroxycinnamate:H(+) symporter [Inorganic ion transport and metabolism]
- fabA (b0954): beta-hydroxyacyl-acyl carrier protein dehydratase/isomerase [Lipid transport and metabolism]
- fabB (b2323): beta-ketoacyl-[acyl carrier protein] synthase I [Lipid transport and metabolism]
- pheA (b2599): fused chorismate mutase/prephenate dehydratase [Amino acid transport and metabolism]
- yqfA (b2899): hemolysin-III family protein [Function unknown]
- rhaA (b3903): L-rhamnose isomerase [Carbohydrate transport and metabolism]
- tabA (b4252): DUF386 domain-containing toxin-antitoxin biofilm protein TabA [Carbohydrate transport and metabolism]
- yjgL (b4253): protein YjgL
- hsdR (b4350): type I restriction enzyme EcoKI endonuclease component [Replication, recombination and repair]
- yjjB (b4363): putative succinate exporter YjjB [Function unknown]

iModulon: BW25113 iModulon
Function: Accounts for genomic differences between BW25113 and MG1655 substrains
Category: Strain Difference
